Gene list: fukuyama congenital muscular dystrophy
Species: Homo sapiens
Database: Harmonizome dataset DISEASES Text-mining Gene-Disease Association Evidence Scores
Description: OMIM mapping confirmed by DO. [SN]. (Human Disease Ontology, DOID_0050559)
Set type: disease
Association: gene-disease associations from automated text-mining of biomedical literature
Measurement: association by text-mining

Genes (38):
- FKTN (fukutin)
- DAG1 (dystroglycan 1)
- POMGNT1 (protein O-linked mannose N-acetylglucosaminyltransferase 1 (beta 1,2-))
- LAMA2 (laminin subunit alpha 2)
- POMT1 (protein O-mannosyltransferase 1)
- POMT2 (protein O-mannosyltransferase 2)
- FKRP (fukutin related protein)
- MGAT4C (MGAT4 family member C)
- MGAT5B (alpha-1,6-mannosylglycoprotein 6-beta-N-acetylglucosaminyltransferase B)
- ITGA7 (integrin subunit alpha 7)
- HFM1 (helicase for meiosis 1)
- ANO5 (anoctamin 5)
- DMD (dystrophin)
- ALG1 (ALG1 chitobiosyldiphosphodolichol beta-mannosyltransferase)
- C1QBP (complement C1q binding protein)
- SYNM (synemin)
- SSPN (sarcospan)
- EMX2 (empty spiracles homeobox 2)
- MGAT5 (alpha-1,6-mannosylglycoprotein 6-beta-N-acetylglucosaminyltransferase)
- DYSF (dysferlin)
- DNM2 (dynamin 2)
- MYF5 (myogenic factor 5)
- LARGE1 (LARGE xylosyl- and glucuronyltransferase 1)
- MEF2C (myocyte enhancer factor 2C)
- PAFAH1B1 (platelet activating factor acetylhydrolase 1b regulatory subunit 1)
- LAMB2 (laminin subunit beta 2)
- LMNA (lamin A/C)
- RICTOR (RPTOR independent companion of MTOR complex 2)
- SGCA (sarcoglycan alpha)
- RELN (reelin)
- MSTN (myostatin)
- CRYAB (crystallin alpha B)
- DCX (doublecortin)
- MYOG (myogenin)
- CBLIF (cobalamin binding intrinsic factor)
- MYOD1 (myogenic differentiation 1)
- FLNA (filamin A)
- SMN2 (survival of motor neuron 2, centromeric)
